# Curved fingers

Organism: Homo sapiens
Source: Human Phenotype Ontology gene annotations

Genes with this phenotype in their diseases (1):
- USP9X (ubiquitin specific peptidase 9 X-linked): X-linked female restricted facial dysmorphism-short stature-choanal atresia-intellectual disability (ORPHA:480880, occasional)

Identifier: HP:0004095
Parent terms: is a Abnormal finger morphology; is a Abnormal hand morphology
